# Congenital hypothyroidism

Organism: Homo sapiens
Source: Enrichr library Rare Diseases GeneRIF ARCHS4 Predictions
Set type: genes associated with a disease
Resource: https://www.ncbi.nlm.nih.gov/gene/about-generif

Genes (200):
CTNND1, FNDC3A, RAP1GAP, ACVR1B, SLC26A7, TJP1, DUOX2, SOX9, GOLM1, SLC26A4, IFFO2, ALDH3A2, CDC42BPB, CLIP1, HECTD4, FNDC1, PAX8, ISM1, C16orf89, VEGFA, TAOK1, SPRING1, SDK1, CRYBG3, TGM3,
FNIP2, PATJ, SCNN1A, SLC5A8, SFT2D2, ITPKC, ZFYVE26, ADM2, POR, PROS1, GOLGA4, TP53BP2, PLXNB1, CREB3L2, ZNF750, PDE8B, AFF4, MYO5B, SNX1, CELSR1, SHB, NUPR1, IYD, ELF3, TSPAN18,
AOPEP, RRBP1, SFTA3, CPQ, NAV2, TPO, FAM167A, ARHGAP31, ATP11A, RAPH1, MYORG, CPEB4, PTPRM, MUC15, GPR107, SLC5A5, LIPG, POGZ, DNAH7, KMT2A, CFI, ATRN, SORBS2, ARHGEF10L, ATP13A4,
DDR1, TACSTD2, SCARB2, GALNT18, TBC1D8, MED13, CFB, NALF2, SGPP2, ZBTB7C, NF1, SIK2, SLC5A3, CPD, CDH1, C4A, GTF2I, ADGRG1, MATN2, FRK, DIO1, LRP2, B3GNT9, SLC25A29, KCNJ16,
DENND2B, SYNE2, REV3L, HOOK3, KIAA1217, SERPINA3, ITGA9, KIAA1671, ATF3, KMT2C, DUOX1, HUWE1, SHROOM4, ECRG4, SDC4, PPL, TG, SLC20A2, INPP5J, CDC50B, CERT1, DMKN, SLC34A2, FOXE1, DTX4,
SMOC2, PTPN21, ZNF621, CEMIP2, RABGAP1, CLN5, AFAP1L2, CTNNA1, RPAP2, SACK1F, TJP2, ASAP3, PLPP3, RBMS2, SDC2, RGL1, MACF1, DUOXA1, GLIS3, MXRA7, UBR4, ARFGEF2, NKX2-1, PKHD1L1, LRIG3,
ZCCHC14, NPNT, ATOH8, RGL3, RALGAPA2, TMT1A, GPRC5C, SGMS2, AFDN, ZNF664, HECTD1, CTD-2182N23.1, TSHR, PLXNB2, TMEM245, MUC20, DSP, H6PD, PARM1, A2ML1, VPS13D, ZMIZ1, TCTN1, CMTM4, MMP15,
RBM47, BTBD7, ARHGEF12, EPAS1, EMP2, TMPRSS11D, COL9A3, SASH1, PTPN3, GRHL1, SLC7A2, FNDC3B, KCNQ1, GPX3, NFE2L2, SPSB1, GRHL3, CDH16, RHCG, GOLGB1, DOCK9, TANC1, CLDN1, CASZ1, SPAG9
